Transcription factor: KMT2A (lysine methyltransferase 2A) (part 3 of 5)
Species: Homo sapiens
Database: TFLink, small- and large-scale evidence

Targets, continued:
INSYN1, INSYN2A, INTS1, INTS10, INTS11, INTS12, INTS13, INTS14, INTS15, INTS2, INTS3, INTS4, INTS5, INTS6, INTS6L, INTS7, INTS8, INTS9, INTU, INVS, IP6K1, IP6K2, IP6K3, IPCEF1, IPMK,
IPO11, IPO13, IPO4, IPO5, IPO7, IPO8, IPO9, IPPK, IQANK1, IQCB1, IQCC, IQCE, IQCF5, IQCH, IQCK, IQCN, IQGAP1, IQGAP2, IQGAP3, IQSEC1, IQSEC2, IQSEC3, IQUB, IRAG1, IRAG2,
IRAK1, IRAK1BP1, IRAK3, IRAK4, IREB2, IRF1, IRF2, IRF2BP1, IRF2BP2, IRF2BPL, IRF3, IRF4, IRF5, IRF6, IRF7, IRF8, IRF9, IRGC, IRGM, IRGQ, IRS1, IRS2, IRS4, IRX1, IRX2,
IRX2-DT, IRX3, IRX4, IRX5, IRX6, ISCA1, ISCA2, ISCU, ISG15, ISG20, ISG20L2, ISL1, ISL2, ISLR, ISLR2, ISM1, ISM2, ISOC1, ISOC2, IST1, ISY1, ISYNA1, ITCH, ITFG1, ITFG2,
ITGA1, ITGA11, ITGA2, ITGA2B, ITGA3, ITGA4, ITGA5, ITGA6, ITGA7, ITGA8, ITGA9, ITGAE, ITGAL, ITGAM, ITGAV, ITGAX, ITGB1, ITGB1BP1, ITGB1BP2, ITGB2, ITGB3, ITGB3BP, ITGB4, ITGB5, ITGB7,
ITGB8, ITGBL1, ITIH1, ITIH2, ITIH3, ITIH4, ITIH5, ITK, ITLN1, ITLN2, ITM2A, ITM2B, ITM2C, ITPA, ITPK1, ITPKA, ITPKB, ITPKC, ITPR1, ITPR2, ITPR3, ITPRID1, ITPRID2, ITPRIP, ITPRIPL1,
ITPRIPL2, ITSN1, ITSN2, IVD, IVNS1ABP, IWS1, IZUMO1, IZUMO2, IZUMO4, JADE1, JADE2, JADE3, JAG1, JAG2, JAGN1, JAK1, JAK2, JAK3, JAKMIP1, JAKMIP2, JAM2, JAM3, JAML, JARID2, JAZF1,
JCAD, JCHAIN, JDP2, JHY, JKAMP, JMJD1C, JMJD4, JMJD6, JMJD7, JMJD8, JMY, JOSD1, JOSD2, JPH1, JPH2, JPH3, JPH4, JPT1, JPT2, JRK, JRKL, JSRP1, JTB, JUN, JUNB,
JUND, JUP, KALRN, KANK1, KANK2, KANK3, KANK4, KANSL1, KANSL1L, KANSL2, KANSL3, KANTR, KARS1, KASH5, KAT14, KAT2A, KAT2B, KAT5, KAT6A, KAT6B, KAT7, KAT8, KATNA1, KATNAL1, KATNAL2,
KATNB1, KATNBL1, KATNIP, KAZALD1, KAZN, KBTBD11, KBTBD12, KBTBD13, KBTBD2, KBTBD3, KBTBD4, KBTBD6, KBTBD7, KBTBD8, KCMF1, KCNA1, KCNA2, KCNA3, KCNA4, KCNA5, KCNA6, KCNA7, KCNAB1, KCNAB2, KCNAB3,
KCNB1, KCNB2, KCNC1, KCNC2, KCNC3, KCNC4, KCND1, KCND2, KCND3, KCNE1, KCNE2, KCNE3, KCNE5, KCNF1, KCNG1, KCNG2, KCNG3, KCNG4, KCNH1, KCNH2, KCNH3, KCNH4, KCNH5, KCNH6, KCNH7,
KCNH8, KCNIP1, KCNIP2, KCNIP3, KCNIP4, KCNJ10, KCNJ11, KCNJ12, KCNJ14, KCNJ15, KCNJ16, KCNJ2, KCNJ3, KCNJ4, KCNJ5, KCNJ5-AS1, KCNJ6, KCNJ8, KCNJ9, KCNK1, KCNK10, KCNK12, KCNK13, KCNK15, KCNK16,
KCNK17, KCNK18, KCNK2, KCNK3, KCNK4, KCNK5, KCNK6, KCNK7, KCNK9, KCNMA1, KCNMB1, KCNMB2, KCNMB3, KCNMB4, KCNN1, KCNN2, KCNN3, KCNN4, KCNQ1, KCNQ2, KCNQ3, KCNQ4, KCNQ5, KCNRG, KCNS1,
KCNS2, KCNS3, KCNT1, KCNT2, KCNU1, KCNV1, KCP, KCTD1, KCTD10, KCTD11, KCTD12, KCTD13, KCTD14, KCTD15, KCTD16, KCTD17, KCTD18, KCTD19, KCTD2, KCTD20, KCTD21, KCTD3, KCTD4, KCTD5, KCTD6,
KCTD7, KCTD8, KCTD9, KDELR1, KDELR2, KDELR3, KDF1, KDM1A, KDM1B, KDM2A, KDM2B, KDM3A, KDM3B, KDM4A, KDM4B, KDM4C, KDM4D, KDM4E, KDM5A, KDM5B, KDM5C, KDM5D, KDM6A, KDM6B, KDM7A,
KDM8, KDR, KDSR, KEAP1, KEL, KGD4, KHDC1, KHDC1L, KHDC3L, KHDC4, KHDRBS1, KHDRBS2, KHDRBS3, KHK, KHNYN, KHSRP, KIAA0040, KIAA0232, KIAA0319, KIAA0319L, KIAA0513, KIAA0586, KIAA0753, KIAA0825, KIAA0930,
KIAA1143, KIAA1191, KIAA1210, KIAA1217, KIAA1328, KIAA1549, KIAA1586, KIAA1614, KIAA1671, KIAA1755, KIAA1958, KIAA2013, KICS2, KIDINS220, KIF11, KIF12, KIF13A, KIF13B, KIF14, KIF15, KIF16B, KIF17, KIF18A, KIF18B, KIF19,
KIF1A, KIF1B, KIF1C, KIF20A, KIF20B, KIF21A, KIF21B, KIF22, KIF23, KIF25, KIF26A, KIF26B, KIF27, KIF2A, KIF2C, KIF3A, KIF3B, KIF3C, KIF4A, KIF4B, KIF5A, KIF5B, KIF5C, KIF6, KIF7,
KIF9, KIFAP3, KIFBP, KIFC1, KIFC2, KIFC3, KIN, KIR2DL1, KIR2DL4, KIR3DL3, KIR3DX1, KIRREL1, KIRREL2, KIRREL3, KISS1, KISS1R, KIT, KITLG, KIZ, KL, KLC1, KLC2, KLC3, KLC4, KLF1,
KLF10, KLF11, KLF13, KLF14, KLF15, KLF16, KLF2, KLF3, KLF4, KLF5, KLF6, KLF7, KLF8, KLHDC1, KLHDC10, KLHDC2, KLHDC3, KLHDC4, KLHDC7A, KLHDC7B, KLHDC8A, KLHDC8B, KLHDC9, KLHL10, KLHL11,
KLHL12, KLHL13, KLHL14, KLHL17, KLHL18, KLHL2, KLHL20, KLHL21, KLHL22, KLHL23, KLHL24, KLHL25, KLHL26, KLHL27, KLHL28, KLHL29, KLHL3, KLHL30, KLHL31, KLHL32, KLHL33, KLHL34, KLHL35, KLHL36, KLHL38,
KLHL40, KLHL41, KLHL42, KLHL5, KLHL6, KLHL7, KLHL8, KLK1, KLK10, KLK11, KLK13, KLK14, KLK15, KLK2, KLK3, KLK4, KLK5, KLK7, KLK8, KLKB1, KLLN, KLRC1, KLRC2, KLRC4-KLRK1, KLRD1,
KLRF1, KLRF2, KLRG1, KLRG2, KLRK1, KMO, KMT2A, KMT2B, KMT2C, KMT2D, KMT2E, KMT5A, KMT5B, KMT5C, KNCN, KNDC1, KNL1, KNOP1, KNSTRN, KNTC1, KPNA1, KPNA2, KPNA3, KPNA4, KPNA5,
KPNA6, KPNB1, KPTN, KRABD1, KRABD2, KRABD3, KRABD4, KRABD5, KRAS, KRCC1, KREMEN1, KREMEN2, KRI1, KRIT1, KRR1, KRT10, KRT10-AS1, KRT12, KRT13, KRT14, KRT15, KRT17, KRT18, KRT20, KRT23,
KRT24, KRT32, KRT36, KRT4, KRT5, KRT7, KRT71, KRT73, KRT77, KRT78, KRT79, KRT8, KRT80, KRT85, KRT9, KRTAP10-10, KRTAP10-11, KRTAP10-2, KRTAP10-3, KRTAP10-4, KRTAP10-5, KRTAP10-6, KRTAP10-9, KRTAP12-1, KRTAP12-3,
KRTAP12-4, KRTAP17-1, KRTAP19-1, KRTAP19-3, KRTAP19-4, KRTAP19-7, KRTAP4-8, KRTAP5-11, KRTAP5-5, KRTAP5-9, KRTAP8-1, KRTAP9-1, KRTCAP2, KRTCAP3, KRTDAP, KSR1, KSR2, KTN1, KXD1, KY, KYAT1, KYAT3, L1CAM, L2HGDH, L3HYPDH,
L3MBTL1, L3MBTL2, L3MBTL3, L3MBTL4, LACC1, LACTB, LACTB2, LACTBL1, LAD1, LAG3, LAGE3, LAIR1, LAIR2, LAMA1, LAMA2, LAMA3, LAMA5, LAMB1, LAMB2, LAMB3, LAMC1, LAMC2, LAMC3, LAMP1, LAMP2,
LAMP3, LAMP5, LAMTOR1, LAMTOR2, LAMTOR3, LAMTOR4, LAMTOR5, LANCL1, LANCL2, LANCL3, LAP3, LAPTM4A, LAPTM4B, LAPTM5, LARGE1, LARGE2, LARP1, LARP1B, LARP4, LARP4B, LARP6, LARP7, LARS1, LARS2, LAS1L,
LASP1, LAT, LAT2, LATS1, LATS2, LAX1, LAYN, LBH, LBHD1, LBHD2, LBR, LBX1, LBX2, LCA5, LCA5L, LCAT, LCE1C, LCE2D, LCE3A, LCE3D, LCK, LCLAT1, LCMT1, LCMT2, LCN10,
LCN12, LCN15, LCN2, LCN6, LCN8, LCN9, LCOR, LCORL, LCP1, LCP2, LCTL, LDAF1, LDAH, LDB1, LDB2, LDB3, LDHA, LDHAL6A, LDHB, LDHC, LDHD, LDLR, LDLRAD1, LDLRAD3, LDLRAD4,
LDLRAP1, LDOC1, LEF1, LEFTY1, LEFTY2, LEKR1, LEMD1, LEMD2, LEMD3, LENEP, LENG1, LENG8, LEO1, LEP, LEPR, LEPROT, LEPROTL1, LETM1, LETM2, LETMD1, LFNG, LGALS1, LGALS12, LGALS2, LGALS3,
LGALS3BP, LGALS4, LGALS7, LGALS8, LGALS9C, LGALSL, LGI1, LGI2, LGI3, LGI4, LGMN, LGR4, LGR5, LGR6, LHB, LHCGR, LHFPL1, LHFPL2, LHFPL3, LHFPL4, LHFPL5, LHFPL6, LHFPL7, LHPP, LHX1,
LHX2, LHX3, LHX4, LHX5, LHX6, LHX8, LHX9, LIAS, LIAT1, LIF, LIFR, LIG1, LIG3, LIG4, LILRA1, LILRA2, LILRA4, LILRA5, LILRA6, LILRB1, LILRB2, LILRB3, LILRB4, LIM2, LIMA1,
LIMCH1, LIMD1, LIMD2, LIME1, LIMK1, LIMK2, LIMS1, LIMS2, LIN28B, LIN37, LIN52, LIN54, LIN7A, LIN7B, LIN7C, LIN9, LINC02693, LINC02881, LINC02898, LINC02914, LINC02961, LINC03040, LINC03041, LINGO1, LINGO3,
LINGO4, LINS1, LIPA, LIPC, LIPE, LIPG, LIPH, LIPT1, LIPT2, LITAF, LITAFD, LIX1L, LKAAEAR1, LLGL1, LLGL2, LLPH, LMAN1, LMAN1L, LMAN2, LMAN2L, LMBR1, LMBR1L, LMBRD1, LMBRD2, LMCD1,
LMF1, LMF2, LMLN, LMNA, LMNB1, LMNB2, LMNTD1, LMNTD2, LMO1, LMO2, LMO3, LMO4, LMO7, LMOD1, LMTK1, LMTK2, LMTK3, LMX1A, LMX1B, LNP1, LNPEP, LNPK, LNX1, LNX2, LOC101059915,
LOC102723971, LOC102724159, LOC102724594, LOC400499, LOC440313, LOC441493, LOC645967, LOC730098, LONP1, LONP2, LONRF1, LONRF3, LOX, LOXHD1, LOXL1, LOXL2, LOXL3, LOXL4, LPAR1, LPAR2, LPAR3, LPAR5, LPAR6, LPCAT1, LPCAT2,
LPCAT3, LPCAT4, LPGAT1, LPIN1, LPIN2, LPIN3, LPO, LPP, LPXN, LRAT, LRATD1, LRATD2, LRBA, LRCH1, LRCH3, LRCH4, LRCOL1, LRFN2, LRFN3, LRFN4, LRFN5, LRG1, LRGUK, LRIF1, LRIG1,
LRIG2, LRIG3, LRIT1, LRMDA, LRP1, LRP10, LRP11, LRP12, LRP1B, LRP2, LRP2BP, LRP3, LRP4, LRP5, LRP5L, LRP6, LRP8, LRPAP1, LRPPRC, LRR1, LRRC1, LRRC10B, LRRC14, LRRC14B, LRRC15,
LRRC17, LRRC2, LRRC20, LRRC23, LRRC24, LRRC25, LRRC27, LRRC28, LRRC3, LRRC32, LRRC34, LRRC36, LRRC37A3, LRRC37B, LRRC38, LRRC3B, LRRC4, LRRC40, LRRC41, LRRC42, LRRC43, LRRC45, LRRC46, LRRC47, LRRC49,
LRRC4C, LRRC56, LRRC57, LRRC58, LRRC59, LRRC61, LRRC63, LRRC7, LRRC70, LRRC71, LRRC72, LRRC74A, LRRC74B, LRRC75A, LRRC75B, LRRC8A, LRRC8B, LRRC8C, LRRC8D, LRRC8E, LRRC9, LRRCC1, LRRD1, LRRFIP1, LRRFIP2,
LRRIQ1, LRRIQ3, LRRK1, LRRK2, LRRN1, LRRN2, LRRN4CL, LRRTM1, LRRTM2, LRRTM4, LRSAM1, LRTM1, LRTM2, LRTOMT, LRWD1, LSAMP, LSG1, LSM1, LSM11, LSM12, LSM14A, LSM14B, LSM2, LSM3, LSM4,
LSM5, LSM6, LSM7, LSM8, LSMEM2, LSP1, LSR, LSS, LST1, LTA, LTA4H, LTAP1, LTB, LTB4R, LTB4R2, LTBP1, LTBP2, LTBP3, LTBP4, LTBR, LTC4S, LTF, LTK, LTN1, LTO1,
LTV1, LUC7L, LUC7L2, LUC7L3, LUM, LURAP1, LURAP1L, LUZP1, LUZP2, LXN, LY6E, LY6G5B, LY6G5C, LY6G6D, LY6K, LY6L, LY75, LY86, LY9, LY96, LYAR, LYG2, LYL1, LYN, LYNX1,
LYPD1, LYPD2, LYPD3, LYPD4, LYPD5, LYPD6, LYPD6B, LYPD8, LYPLA1, LYPLA2, LYPLAL1, LYRM1, LYRM2, LYRM4, LYRM7, LYRM9, LYSET, LYSMD1, LYSMD2, LYSMD3, LYSMD4, LYST, LYVE1, LYZ, LYZL2,
LYZL6, LZIC, LZTFL1, LZTR1, LZTS1, LZTS2, LZTS3, M1AP, M6PR, MAB21L4, MACC1, MACF1, MACIR, MACO1, MACROD1, MACROD2, MACROH2A1, MACROH2A2, MAD1L1, MAD2L1, MAD2L1BP, MAD2L2, MADCAM1, MADD, MAEA,
MAEL, MAF, MAF1, MAFA, MAFB, MAFF, MAFG, MAFK, MAG, MAGEA1, MAGEA12, MAGEA4, MAGEB1, MAGEB16, MAGEB17, MAGEB2, MAGEB6B, MAGEC1, MAGEC2, MAGEC3, MAGED1, MAGED2, MAGEE1, MAGEF1, MAGEL2,
MAGI1, MAGI2, MAGI3, MAGIX, MAGOH, MAGOHB, MAGT1, MAIP1, MAJIN, MAK, MAK16, MAL, MAL2, MALRD1, MALSU1, MALT1, MAMDC4, MAML1, MAML2, MAML3, MAMLD1, MAMSTR, MAN1A1, MAN1A2, MAN1B1,
MAN1C1, MAN2A1, MAN2A2, MAN2B1, MAN2B2, MAN2C1, MANBA, MANBAL, MANEA, MANEAL, MANF, MANSC1, MAOA, MAOB, MAP10, MAP1A, MAP1B, MAP1LC3A, MAP1LC3B, MAP1LC3B2, MAP1LC3C, MAP1S, MAP2, MAP2K1, MAP2K2,
MAP2K3, MAP2K4, MAP2K5, MAP2K6, MAP2K7, MAP3K1, MAP3K10, MAP3K11, MAP3K12, MAP3K13, MAP3K14, MAP3K15, MAP3K2, MAP3K20, MAP3K21, MAP3K3, MAP3K4, MAP3K5, MAP3K6, MAP3K7, MAP3K7CL, MAP3K8, MAP3K9, MAP4, MAP4K1,
MAP4K2, MAP4K3, MAP4K4, MAP4K5, MAP6, MAP6D1, MAP7, MAP7D1, MAP7D2, MAP7D3, MAP9, MAPDA, MAPK1, MAPK10, MAPK11, MAPK12, MAPK13, MAPK14, MAPK15, MAPK1IP1L, MAPK3, MAPK4, MAPK6, MAPK7, MAPK8,
MAPK8IP1, MAPK8IP2, MAPK8IP3, MAPK9, MAPKAP1, MAPKAPK2, MAPKAPK3, MAPKAPK5, MAPKBP1, MAPRE1, MAPRE2, MAPRE3, MAPT, MARCHF1, MARCHF10, MARCHF11, MARCHF2, MARCHF3, MARCHF4, MARCHF5, MARCHF6, MARCHF7, MARCHF8, MARCHF9, MARCKS,
MARCKSL1, MARCO, MARCOL, MARF1, MARK1, MARK2, MARK3, MARK4, MARS1, MARS2, MARVELD1, MARVELD2, MARVELD3, MASP1, MASP2, MAST1, MAST2, MAST3, MAST4, MASTL, MAT2A, MAT2B, MATCAP1, MATCAP2, MATK,
MATN1, MATN2, MATN3, MATN4, MATR3, MAU2, MAVS, MAX, MAZ, MB, MB21D2, MBD1, MBD2, MBD3, MBD3L1, MBD4, MBD5, MBD6, MBIP, MBL2, MBLAC1, MBLAC2, MBNL1, MBNL2, MBNL3,
MBOAT1, MBOAT2, MBOAT7, MBP, MBTD1, MBTPS1, MBTPS2, MC1R, MC4R, MC5R, MCAM, MCAT, MCC, MCCC1, MCCC2, MCEE, MCEMP1, MCF2, MCF2L, MCF2L2, MCFD2, MCHR1, MCIDAS, MCL1, MCM10,
MCM2, MCM3, MCM3AP, MCM4, MCM5, MCM6, MCM7, MCM8, MCM9, MCMBP, MCMDC2, MCOLN1, MCOLN2, MCOLN3, MCPH1, MCRIP1, MCRIP2, MCRS1, MCTP1, MCTP2, MCTS1, MCU, MCUB, MCUR1, MDC1,
MDFI, MDFIC, MDGA1, MDGA2, MDH1, MDH1B, MDH2, MDK, MDM2, MDM4, MDN1, MDP1, MDS2, ME1, ME2, ME3, MEA1, MEAF6, MEAK7, MECOM, MECP2, MECR, MED1, MED10, MED11,
MED12, MED12L, MED13, MED13L, MED14, MED15, MED16, MED17, MED18, MED19, MED20, MED21, MED22, MED23, MED24, MED25, MED26, MED27, MED28, MED29, MED30, MED31, MED4, MED6, MED7,
MED8, MED9, MEDAG, MEF2A, MEF2B, MEF2C, MEF2D, MEFV, MEGF10, MEGF11, MEGF6, MEGF8, MEGF9, MEI1, MEIG1, MEIKIN, MEIOB, MEIOC, MEIOSIN, MEIS1, MEIS2, MEIS3, MELK, MELTF, MEMO1,
MEN1, MEPCE, MERTK, MESD, MESP1, MESP2, MEST, MET, METAP1, METAP1D, METAP2, METRN, METRNL, METTL1, METTL13, METTL14, METTL15, METTL16, METTL17, METTL18, METTL21A, METTL21C, METTL22, METTL23, METTL24,
METTL25, METTL25B, METTL26, METTL27, METTL2A, METTL2B, METTL3, METTL4, METTL5, METTL6, METTL8, METTL9, MEX3A, MEX3B, MEX3C, MEX3D, MFAP1, MFAP2, MFAP3, MFAP3L, MFAP4, MFF, MFGE8, MFHAS1, MFN1,
MFN2, MFNG, MFRP, MFSD1, MFSD11, MFSD12, MFSD2A, MFSD2B, MFSD6, MFSD8, MGA, MGAM, MGAM2, MGARP, MGAT1, MGAT2, MGAT3, MGAT4A, MGAT4B, MGAT4C, MGAT4D, MGAT5, MGAT5B, MGLL, MGME1,
MGMT, MGP, MGRN1, MGST1, MGST2, MGST3, MIA, MIA-RAB4B, MIA2, MIA3, MIB1, MIB2, MICAL1, MICAL2, MICAL3, MICALL1, MICALL2, MICB, MICOS10, MICOS10-NBL1, MICOS13, MICU1, MICU2, MICU3, MID1,
MID1IP1, MID2, MIDEAS, MIDN, MIEF1, MIEF2, MIEN1, MIER1, MIER2, MIER3, MIF, MIF4GD, MIGA1, MIGA2, MIIP, MILR1, MIMS1, MIMS2, MINAR1, MINDY1, MINDY2, MINDY3, MINDY4, MINDY4B, MINK1,
MINPP1, MIOS, MIOX, MIP, MIPEP, MIPOL1, MIR1915HG, MIR9-1HG, MIS12, MIS18A, MIS18BP1, MISFA, MISO1, MISP, MISP3, MITD1, MITF, MIX23, MIXL1, MKI67, MKKS, MKLN1, MKNK1, MKNK2, MKRN1,
MKRN2, MKRN3, MKS1, MKX, MLC1, MLEC, MLF1, MLF2, MLH1, MLH3, MLIP, MLKL, MLLT1, MLLT10, MLLT11, MLLT3, MLLT6, MLNR, MLPH, MLST8, MLX, MLXIP, MLXIPL, MLYCD, MMAA,
MMAB, MMACHC, MMADHC, MMD, MMD2, MME, MMEL1, MMGT1, MMP11, MMP14, MMP15, MMP16, MMP17, MMP19, MMP2, MMP23B, MMP24, MMP24OS, MMP25, MMP28, MMP7, MMP8, MMP9, MMRN2, MMS19,
MMS22L, MMUT, MN1, MNAT1, MND1, MNDA, MNMIP1, MNS1, MNT, MNX1, MOAP1, MOB1A, MOB1B, MOB2, MOB3A, MOB3B, MOB3C, MOB4, MOCOS, MOCS1, MOCS2, MOCS3, MOG, MOGAT1, MOGAT3,
MOGS, MOK, MON1A, MON1B, MON2, MORC1, MORC2, MORC3, MORC4, MORF4L1, MORF4L2, MORN1, MORN2, MORN3, MORN4, MORN5, MOS, MOSMO, MOSPD2, MOSPD3, MOV10, MOV10L1, MOXD1, MPC1, MPC1L,
MPC2, MPDU1, MPDZ, MPEG1, MPG, MPHOSPH10, MPHOSPH6, MPHOSPH8, MPHOSPH9, MPI, MPIG6B, MPL, MPLKIP, MPND, MPO, MPP1, MPP2, MPP3, MPP7, MPPE1, MPPED2, MPRIP, MPST, MPV17, MPV17L,
MPV17L2, MPZ, MPZL1, MPZL2, MPZL3, MR1, MRAP, MRAP2, MRAS, MRC1, MRC2, MRE11, MREG, MRFAP1, MRFAP1L1, MRGBP, MRGPRD, MRGPRF, MRGPRG, MRGPRX2, MRI1, MRLN, MRM1, MRM2, MRM3,
MRNIP, MRO, MROH1, MROH5, MROH6, MROH7, MROH8, MRPL1, MRPL10, MRPL11, MRPL12, MRPL13, MRPL14, MRPL15, MRPL16, MRPL17, MRPL18, MRPL19, MRPL2, MRPL20, MRPL21, MRPL22, MRPL24, MRPL27, MRPL28,
MRPL3, MRPL30, MRPL32, MRPL33, MRPL34, MRPL35, MRPL36, MRPL37, MRPL38, MRPL39, MRPL4, MRPL40, MRPL41, MRPL42, MRPL43, MRPL44, MRPL45, MRPL46, MRPL47, MRPL48, MRPL49, MRPL50, MRPL51, MRPL52, MRPL53,
MRPL54, MRPL55, MRPL57, MRPL58, MRPL9, MRPS10, MRPS11, MRPS12, MRPS14, MRPS15, MRPS16, MRPS17, MRPS18A, MRPS18B, MRPS18C, MRPS2, MRPS21, MRPS22, MRPS23, MRPS24, MRPS25, MRPS26, MRPS27, MRPS28, MRPS30,
MRPS31, MRPS33, MRPS34, MRPS35, MRPS5, MRPS6, MRPS7, MRPS9, MRRF, MRS2, MRTFA, MRTFB, MRTO4, MS4A1, MS4A13, MS4A14, MS4A3, MS4A4A, MS4A4E, MS4A6A, MS4A7, MSANTD1, MSANTD2, MSANTD3, MSANTD4,
MSC, MSGN1, MSH2, MSH3, MSH5, MSH6, MSI1, MSI2, MSL1, MSL2, MSL3, MSLN, MSLNL, MSMB, MSMO1, MSMP, MSN, MSR1, MSRA, MSRB1, MSRB3, MST1, MST1R, MSTO1, MSX1,
MSX2, MT-ATP6, MT-ATP8, MT-CO1, MT-CO2, MT-CO3, MT-CYB, MT-ND1, MT-ND2, MT-ND3, MT-ND4, MT-ND4L, MT-ND5, MT-ND6, MT1A, MT1E, MT1F, MT1G, MT1H, MT1HL1, MT1M, MT1X, MT2A, MT3, MT4,
MTA1, MTA2, MTA3, MTAP, MTARC1, MTARC2, MTBP, MTCH1, MTCH2, MTCL1, MTCL2, MTCL3, MTCP1, MTDH, MTERF1, MTERF2, MTERF3, MTERF4, MTF1, MTF2, MTFMT, MTFP1, MTFR1, MTFR1L, MTFR2,
MTG1, MTG2, MTHFD1, MTHFD1L, MTHFD2, MTHFD2L, MTHFR, MTHFS, MTHFSD, MTIF2, MTIF3, MTLN, MTM1, MTMR1, MTMR10, MTMR11, MTMR12, MTMR14, MTMR2, MTMR3, MTMR4, MTMR7, MTMR8, MTMR9, MTNAP1,
MTNR1A, MTNR1B, MTO1, MTOR, MTPAP, MTPN, MTR, MTRES1, MTREX, MTRF1, MTRF1L, MTRFR, MTRR, MTSS1, MTSS2, MTTP, MTURN, MTUS1, MTUS2, MTX1, MTX2, MTX3, MUC1, MUC12, MUC16,
MUC17, MUC20, MUC3A, MUC4, MUC5B, MUC6, MUCL3, MUL1, MUS81, MUTYH, MVB12A, MVB12B, MVD, MVK, MVP, MX1, MX2, MXD1, MXD3, MXD4, MXI1, MXRA5, MXRA7, MXRA8, MYADM,
MYADML2, MYB, MYBBP1A, MYBL1, MYBL2, MYBPC1, MYBPC2, MYBPH, MYBPHL, MYC, MYCBP, MYCBP2, MYCBPAP, MYCL, MYCN, MYCT1, MYD88, MYDGF, MYEF2, MYEOV, MYG1, MYH10, MYH11, MYH13, MYH14,
MYH15, MYH3, MYH7B, MYH9, MYL11, MYL12A, MYL12B, MYL3, MYL4, MYL5, MYL6, MYL6B, MYL7, MYLIP, MYLK, MYLK2, MYLK3, MYMK, MYNN, MYO10, MYO15A, MYO15B, MYO18A, MYO18B, MYO19,
MYO1A, MYO1B, MYO1C, MYO1D, MYO1E, MYO1F, MYO1G, MYO1H, MYO3A, MYO5A, MYO5B, MYO5C, MYO6, MYO7A, MYO7B, MYO9A, MYO9B, MYOC, MYOCD, MYOF, MYOM2, MYOM3, MYORG, MYOT, MYOZ1,
MYOZ3, MYPOP, MYRF, MYRFL, MYRIP, MYSM1, MYT1L, MYZAP, MZB1, MZF1, MZT1, MZT2A, MZT2B, N4BP1, N4BP2, N4BP2L1, N4BP2L2, N4BP3, NAA10, NAA11, NAA15, NAA16, NAA20, NAA25, NAA30,
NAA35, NAA38, NAA40, NAA50, NAA60, NAA80, NAAA, NAALAD2, NAALADL1, NAALADL2, NAB1, NAB2, NABP1, NABP2, NACA, NACAD, NACC1, NACC2, NADK, NADK2, NADSYN1, NAE1, NAF1, NAGA, NAGK,
NAGLU, NAGPA, NAGS, NAIF1, NALCN, NALF1, NALF2, NAMPT, NANOS1, NANOS3, NANP, NANS, NAP1L1, NAP1L4, NAP1L5, NAP1L6P, NAPA, NAPB, NAPEPLD, NAPG, NAPRT, NAPSA, NARF, NARS1, NARS2,
NASP, NAT1, NAT10, NAT14, NAT16, NAT9, NATD1, NAV1, NAV2, NAV3, NAXD, NAXE, NBAS, NBDY, NBEA, NBEAL1, NBEAL2, NBL1, NBN, NBPF1, NBPF11, NBPF12, NBPF14, NBPF15, NBPF19,
NBPF26, NBPF3, NBPF9, NBR1, NCALD, NCAM1, NCAM2, NCAN, NCAPD2, NCAPD3, NCAPG, NCAPG2, NCAPH, NCAPH2, NCBP1, NCBP2, NCBP2AS2, NCBP3, NCCRP1, NCDN, NCEH1, NCF2, NCF4, NCK1, NCK2,
NCKAP1, NCKAP1L, NCKAP5, NCKAP5L, NCKIPSD, NCLN, NCMAP, NCOA1, NCOA2, NCOA3, NCOA4, NCOA5, NCOA6, NCOA7, NCOR1, NCOR2, NCR1, NCR2, NCR3, NCR3LG1, NCS1, NCSTN, NDC1, NDC80, NDE1,
NDEL1, NDFIP1, NDFIP2, NDNF, NDOR1, NDP, NDRG1, NDRG2, NDRG3, NDRG4, NDST1, NDST2, NDST3, NDUFA1, NDUFA10, NDUFA11, NDUFA12, NDUFA13, NDUFA2, NDUFA3, NDUFA5, NDUFA6, NDUFA7, NDUFA8, NDUFA9,
NDUFAB1, NDUFAF1, NDUFAF2, NDUFAF3, NDUFAF4, NDUFAF5, NDUFAF6, NDUFAF7, NDUFAF8, NDUFB1, NDUFB10, NDUFB11, NDUFB2, NDUFB3, NDUFB4, NDUFB5, NDUFB6, NDUFB7, NDUFB8, NDUFB9, NDUFC1, NDUFC2, NDUFC2-KCTD14, NDUFS1, NDUFS2,
NDUFS3, NDUFS4, NDUFS5, NDUFS6, NDUFS7, NDUFS8, NDUFV1, NDUFV2, NDUFV3, NEB, NEBL, NECAB1, NECAB2, NECAB3, NECAP1, NECAP2, NECTIN1, NECTIN2, NECTIN3, NECTIN4, NEDD1, NEDD4, NEDD4L, NEDD8, NEDD8-MDP1,
NEDD9, NEFH, NEFL, NEFM, NEGR1, NEIL1, NEIL2, NEIL3, NEK1, NEK10, NEK11, NEK2, NEK3, NEK4, NEK5, NEK6, NEK7, NEK8, NEK9, NELFA, NELFB, NELFCD, NELFE, NELL1, NELL2,
NEMF, NEMP1, NEMP2, NENF, NEO1, NES, NET1, NETO1, NETO2, NEU1, NEU2, NEU3, NEU4, NEURL1, NEURL1B, NEURL2, NEURL3, NEURL4, NEUROD1, NEUROD2, NEUROD4, NEUROG1, NEUROG2, NEUROG3, NEXMIF,
NEXN, NF1, NF2, NFAM1, NFASC, NFAT5, NFATC1, NFATC2, NFATC2IP, NFATC3, NFATC4, NFE2, NFE2L1, NFE2L2, NFE2L3, NFIA, NFIB, NFIC, NFIL3, NFIX, NFKB1, NFKB2, NFKBIA, NFKBIB, NFKBID,
NFKBIE, NFKBIL1, NFKBIZ, NFRKB, NFS1, NFU1, NFX1, NFXL1, NFYA, NFYB, NFYC, NGDN, NGEF, NGF, NGFR, NGLY1, NGRN, NHEJ1, NHERF1, NHERF2, NHLH2, NHLRC1, NHLRC2, NHLRC3, NHLRC4,
NHP2, NHS, NHSL1, NHSL2, NHSL3, NIBAN1, NIBAN2, NIBAN3, NICN1, NICOL1, NID1, NID2, NIF3L1, NIFK, NIM1K, NIN, NINJ1, NINJ2, NINL, NIP7, NIPA1, NIPA2, NIPAL1, NIPAL2, NIPAL3,
NIPAL4, NIPBL, NIPSNAP1, NIPSNAP2, NIPSNAP3A, NIPSNAP3B, NISCH, NIT1, NIT2, NKAIN1, NKAIN2, NKAIN3, NKAIN4, NKAP, NKAPD1, NKAPL, NKD1, NKD2, NKG7, NKIRAS1, NKIRAS2, NKPD1, NKRF, NKTR, NKX2-1,
NKX2-3, NKX2-4, NKX2-5, NKX2-6, NKX2-8, NKX3-1, NKX3-2, NKX6-1, NKX6-2, NLE1, NLGN1, NLGN2, NLGN3, NLGN4X, NLK, NLN, NLRC3, NLRC4, NLRC5, NLRP1, NLRP11, NLRP12, NLRP14, NLRP2, NLRP3,
NLRP4, NLRP6, NLRP7, NLRX1, NMB, NMD3, NME1, NME2, NME3, NME4, NME5, NME6, NME7, NME8, NME9, NMI, NMNAT1, NMNAT2, NMNAT3, NMRAL1, NMRK1, NMRK2, NMT1, NMT2, NMU,
NMUR1, NNAT, NNMT, NNT, NOA1, NOAZFP, NOB1, NOC2L, NOC3L, NOC4L, NOCT, NOD1, NOD2, NODAL, NOG, NOL10, NOL11, NOL12, NOL3, NOL4, NOL4L, NOL6, NOL7, NOL8, NOL9,
NOLC1, NOM1, NOMO1, NOMO2, NOMO3, NONO, NOP10, NOP14, NOP16, NOP2, NOP53, NOP56, NOP58, NOP9, NOPCHAP1, NOS1, NOS1AP, NOS2, NOS3, NOSIP, NOSTRIN, NOTCH1, NOTCH2, NOTCH2NLA, NOTCH3,
NOTCH4, NOTUM, NOVA1, NOVA2, NOX4, NOX5, NOXA1, NOXO1, NPAP1, NPAS1, NPAS2, NPAS3, NPAS4, NPAT, NPB, NPBWR2, NPC1, NPC1L1, NPC2, NPDC1, NPEPL1, NPEPPS, NPFFR1, NPFFR2, NPHP1,
NPHP3, NPHP4, NPHS1, NPIPB2, NPL, NPLOC4, NPM1, NPM2, NPM3, NPNT, NPPA, NPPB, NPPC, NPR1, NPR2, NPR3, NPRL2, NPRL3, NPS, NPSR1, NPTN, NPTX1, NPTX2, NPTXR, NPW,
NPY, NPY1R, NPY2R, NPY5R, NQO1, NQO2, NR0B1, NR0B2, NR1D1, NR1D2, NR1H2, NR1H3, NR1I2, NR2C1, NR2C2, NR2C2AP, NR2E1, NR2E3, NR2F1, NR2F2, NR2F6, NR3C1, NR3C2, NR4A1, NR4A2,
NR4A3, NR5A1, NR5A2, NR6A1, NRARP, NRAS, NRBF2, NRBP1, NRBP2, NRCAM, NRDC, NRDE2, NREP, NRF1, NRG1, NRG2, NRG3, NRG4, NRGN, NRIP1, NRIP3, NRK, NRL, NRM, NRN1,
NRN1L, NRP1, NRP2, NRROS, NRSN1, NRSN2, NRTN, NRXN1, NRXN2, NRXN3, NSA2, NSD1, NSD2, NSD3, NSDHL, NSFL1C, NSG1, NSG2, NSL1, NSMAF, NSMCE1, NSMCE2, NSMCE3, NSMCE4A, NSMF,
NSRP1, NSUN2, NSUN3, NSUN4, NSUN5, NSUN6, NSUN7, NT5C, NT5C1A, NT5C1B, NT5C2, NT5C3A, NT5C3B, NT5DC1, NT5DC2, NT5DC3, NT5DC4, NT5E, NT5M, NTAN1, NTAQ1, NTF3, NTF4, NTHL1, NTM,
NTMT1, NTN1, NTN3, NTN4, NTN5, NTNG1, NTNG2, NTPCR, NTRK1, NTRK2, NTRK3, NTS, NTSR1, NTSR2, NUAK1, NUAK2, NUB1, NUBP1, NUBP2, NUBPL, NUCB1, NUCB2, NUCKS1, NUCLEOLIN, NUDC,
NUDCD1, NUDCD2, NUDCD3, NUDT1, NUDT10, NUDT11, NUDT12, NUDT13, NUDT14, NUDT15, NUDT16, NUDT16L1, NUDT17, NUDT18, NUDT19, NUDT2, NUDT21, NUDT22, NUDT3, NUDT4, NUDT4B, NUDT5, NUDT6, NUDT7, NUDT8,
NUDT9, NUF2, NUFIP1, NUFIP2, NUGGC, NUMA1, NUMB, NUMBL, NUP107, NUP133, NUP153, NUP155, NUP160, NUP188, NUP205, NUP210, NUP214, NUP35, NUP37, NUP42, NUP43, NUP50, NUP54, NUP58, NUP62,
NUP62CL, NUP85, NUP88, NUP93, NUP98, NUPR1, NUPR2, NUS1, NUSAP1, NUTF2, NUTM1, NVL, NWD2, NXF1, NXF3, NXN, NXNL2, NXPE3, NXPH1, NXPH2, NXPH3, NXPH4, NXT1, NXT2, NYAP1,
NYNRIN, OAF, OARD1, OAS1, OAS2, OAS3, OASL, OAT, OAZ1, OAZ2, OAZ3, OBI1, OBSCN, OBSCN-AS1, OBSL1, OC90, OCA2, OCC1, OCEL1, OCIAD1, OCIAD2, OCLN, OCRL, OCSTAMP, ODAD1,
ODAD2, ODAD3, ODAD4, ODC1, ODF2, ODF2L, ODR4, OFD1, OGA, OGDH, OGDHL, OGFOD1, OGFOD2, OGFOD3, OGFR, OGFRL1, OGG1, OGN, OGT, OIP5, OLA1, OLAH, OLFM1, OLFM2, OLFM3,
OLFML2A, OLFML2B, OLFML3, OLIG1, OLIG2, OLR1, OMA1, OMG, ONECUT1, ONECUT2, OOEP, OPA1, OPA3, OPCML, OPHN1, OPLAH, OPN3, OPN4, OPRD1, OPRK1, OPRL1, OPRM1, OPTC, OPTN, OR10AD1,
OR10G7, OR10J3, OR10P1, OR11A1, OR11L1, OR13C8, OR1J2, OR2B11, OR51A2, OR51T1, OR6P1, OR7A5, OR8B8, OR8J3, ORAI1, ORAI2, ORAI3, ORC1, ORC2, ORC3, ORC4, ORC5, ORC6, ORM2, ORMDL1,
ORMDL2, ORMDL3, OS9, OSBP, OSBP2, OSBPL10, OSBPL11, OSBPL1A, OSBPL2, OSBPL3, OSBPL5, OSBPL6, OSBPL7, OSBPL8, OSBPL9, OSCAR, OSCP1, OSER1, OSGEP, OSGEPL1, OSGIN1, OSGIN2, OSM, OSMR, OSR1,
OSR2, OST4, OSTC, OSTF1, OSTM1, OTOA, OTOF, OTOG, OTOP1, OTOP2, OTP, OTUB1, OTUB2, OTUD1, OTUD3, OTUD4, OTUD5, OTUD6B, OTUD7A, OTUD7B, OTULIN, OTULINL, OTX1, OTX2, OVCA2,
OVCH1, OVGP1, OVOL1, OVOL2, OVOL3, OXA1L, OXCT1, OXCT2, OXER1, OXGR1, OXLD1, OXNAD1, OXR1, OXSM, OXSR1, OXT, OXTR, P2RX1, P2RX2, P2RX4, P2RX5, P2RX6, P2RX7, P2RY1, P2RY10,
P2RY11, P2RY12, P2RY13, P2RY14, P2RY2, P2RY6, P2RY8, P3H1, P3H2, P3H3, P3H4, P4HA1, P4HA2, P4HA3, P4HB, P4HTM, PA2G4, PAAF1, PAAT, PABIR1, PABIR2, PABIR3, PABPC1, PABPC1L, PABPC4,
PABPC5, PABPN1, PABPN1L, PACC1, PACRG, PACRGL, PACS1, PACS2, PACSIN1, PACSIN2, PACSIN3, PADI1, PADI2, PADI3, PADI4, PADI6, PAEP, PAF1, PAFAH1B1, PAFAH1B2, PAFAH1B3, PAFAH2, PAG1, PAGE2, PAGE4,
PAGR1, PAH, PAICS, PAIP1, PAIP2, PAIP2B, PAK1, PAK1IP1, PAK2, PAK3, PAK4, PAK5, PAK6, PALB2, PALD1, PALLD, PALM, PALM2AKAP2, PALM3, PALMD, PALS1, PALS2, PAM, PAM16, PAMR1,
PAN2, PAN3, PANK1, PANK2, PANK3, PANK4, PANO1, PANX1, PANX2, PANX3, PAOX, PAPLN, PAPOLA, PAPOLB, PAPOLG, PAPSS1, PAPSS2, PAQR3, PAQR4, PAQR5, PAQR6, PAQR7, PAQR8, PAQR9, PARD3,
PARD3B, PARD6A, PARD6B, PARD6G, PARG, PARK7, PARL, PARM1, PARN, PARP1, PARP10, PARP11, PARP12, PARP14, PARP15, PARP16, PARP2, PARP3, PARP4, PARP6, PARP8, PARP9, PARPBP, PARS2, PARVA,
PARVB, PARVG, PASD1, PASK, PATJ, PATL1, PATL2, PATZ1, PAWR, PAX1, PAX2, PAX3, PAX5, PAX6, PAX7, PAX8, PAX9, PAXBP1, PAXIP1, PAXX, PBDC1, PBK, PBLD, PBRM1, PBX1,
PBX2, PBX3, PBX4, PBXIP1, PC, PCARE, PCBD1, PCBD2, PCBP1, PCBP2, PCBP3, PCBP4, PCCA, PCCB, PCDH1, PCDH10, PCDH12, PCDH15, PCDH17, PCDH18, PCDH19, PCDH7, PCDH8, PCDH9, PCDHA10,
PCDHA11, PCDHA13, PCDHA2, PCDHA3, PCDHA4, PCDHA5, PCDHAC1, PCDHAC2, PCDHGA11, PCDHGA2, PCDHGA3, PCDHGA7, PCDHGA8, PCDHGB1, PCDHGB2, PCDHGB4, PCDHGB5, PCDHGB6, PCDHGB7, PCDHGC3, PCDHGC4, PCED1A, PCED1B, PCF11, PCGF1,
PCGF2, PCGF3, PCGF5, PCGF6, PCID2, PCIF1, PCK1, PCK2, PCLAF, PCLO, PCM1, PCMT1, PCMTD1, PCMTD2, PCNA, PCNP, PCNT, PCNX1, PCNX2, PCNX3, PCNX4, PCOLCE, PCOLCE2, PCP2, PCP4,
PCP4L1, PCSK1, PCSK1N, PCSK2, PCSK4, PCSK5, PCSK6, PCSK7, PCTP, PCYOX1, PCYOX1L, PCYT1A, PCYT1B, PCYT2, PDAP1, PDCD1, PDCD10, PDCD11, PDCD1LG2, PDCD2, PDCD2L, PDCD4, PDCD5, PDCD6, PDCD6IP,
PDCD7, PDCL, PDCL2, PDCL3, PDE10A, PDE11A, PDE12, PDE1A, PDE1B, PDE2A, PDE3A, PDE3B, PDE4A, PDE4B, PDE4C, PDE4D, PDE4DIP, PDE5A, PDE6B, PDE6D, PDE6G, PDE7A, PDE7B, PDE8A, PDE8B,
PDE9A, PDF, PDGFA, PDGFB, PDGFC, PDGFD, PDGFRA, PDGFRB, PDGFRL, PDHA1, PDHA2, PDHB, PDHX, PDIA2, PDIA3, PDIA4, PDIA5, PDIA6, PDIK1L, PDK1, PDK2, PDK3, PDK4, PDLIM1, PDLIM2,
PDLIM3, PDLIM4, PDLIM5, PDLIM7, PDP1, PDP2, PDPK1, PDPN, PDPR, PDRG1, PDS5A, PDS5B, PDSS1, PDSS2, PDX1, PDXDC1, PDXK, PDXP, PDYN, PDZD11, PDZD2, PDZD4, PDZD7, PDZD8, PDZD9,
PDZK1, PDZK1IP1, PDZRN3, PDZRN4, PEA15, PEAK1, PEAK3, PEAR1, PEBP1, PEBP4, PECAM1, PECR, PEDS1, PEDS1-UBE2V1, PEF1, PEG10, PEG3, PELI1, PELI2, PELI3, PELO, PELP1, PEMT, PENK, PEPD,
PER1, PER2, PER3, PERM1, PERP, PES1, PET100, PET117, PEX1, PEX10, PEX11A, PEX11B, PEX11G, PEX12, PEX13, PEX14, PEX16, PEX19, PEX2, PEX26, PEX3, PEX39, PEX5, PEX5L, PEX6,
PEX7, PFAS, PFDN1, PFDN2, PFDN4, PFDN5, PFDN6, PFKFB2, PFKFB3, PFKFB4, PFKL, PFKM, PFKP, PFN1, PFN2, PFN4, PGA3, PGAM1, PGAM2, PGAM4, PGAM5, PGAP1, PGAP2, PGAP3, PGAP4,
PGAP6, PGBD1, PGBD2, PGBD3, PGBD4, PGBD5, PGCKA1, PGD, PGF, PGGHG, PGGT1B, PGK1, PGLS, PGLYRP1, PGLYRP2, PGLYRP4, PGM1, PGM2, PGM2L1, PGM3, PGM5, PGP, PGPEP1, PGPEP1L, PGR
